Parietal cell, Stomach, Gastric Cancer
Homo sapiens, CellMarker 2.0

Cell Ontology: CL:0000162
Papers: Dissecting the Single-Cell Transcriptome Network Underlying Gastric Premalignant Lesions and Early Gastric Cancer. Cell reports 2019 (PMID 31067475)
Tissue: Stomach
Condition: Gastric Cancer

Marker genes (3):
- ATP4A (ATPase H+/K+ transporting subunit alpha): experiment (PMID 31067475)
- ATP4B (ATPase H+/K+ transporting subunit beta): experiment (PMID 31067475)
- CBLIF (cobalamin binding intrinsic factor): reported as GIF; experiment (PMID 31067475)
